Organism: Saccharomyces cerevisiae S288C
Source: Alliance of Genome Resources disease annotations
Evidence codes: IEA electronic annotation

Associated genes (2):
- MET12 (methylenetetrahydrofolate reductase (NAD(P)H) MET12): implicated via orthology, IEA based on MTHFR (Hsa)
- MET13 (methylenetetrahydrofolate reductase (NAD(P)H) MET13): implicated via orthology, IEA based on MTHFR (Hsa)

Disease: Budd-Chiari syndrome
A hepatic vascular disease that is characterized by a spectrum of disease states, including anatomic abnormalities and hypercoagulable disorders, resulting in hepatic venous outflow occlusion.
Identifier: DOID:11512
Synonyms: BDCHS; Chiari's syndrome; Chiaris syndrome; Chiari syndrome; hepatic vein thrombosis; hepatic venous outflow obstruction
Parent terms: is a syndrome; is a hepatic vascular disease; is a Venous Thrombosis
